melanocyte development and pigmentation pathway
Homo sapiens, Harmonizome dataset Biocarta Pathways

Link: http://cgap.nci.nih.gov/Pathways/BioCarta/h_melanocytepathway
Set type: pathway
Association: protein-pathway associations from curated pathways
Measurement: association by literature curation

Genes (13):
- HRAS (HRas proto-oncogene, GTPase)
- MAPK3 (mitogen-activated protein kinase 3)
- RPS6KA1 (ribosomal protein S6 kinase A1)
- MAP2K1 (mitogen-activated protein kinase kinase 1)
- MITF (melanocyte inducing transcription factor)
- BCL2 (BCL2 apoptosis regulator)
- KIT (KIT proto-oncogene, receptor tyrosine kinase)
- KITLG (KIT ligand)
- EP300 (EP300 lysine acetyltransferase)
- RAF1 (Raf-1 proto-oncogene, serine/threonine kinase)
- CREB1 (cAMP responsive element binding protein 1)
- MAP2K2 (mitogen-activated protein kinase kinase 2)
- MAPK1 (mitogen-activated protein kinase 1)
